Grosse syndrome
Homo sapiens, Enrichr library Rare Diseases AutoRIF ARCHS4 Predictions

Set type: genes associated with a disease
Resource: https://amp.pharm.mssm.edu/geneshot/

Genes (200):
ACE2, ACSL5, ADAM8, ADAR, ADCY7, ADGRE5, ALDOB, ALYREF, ANAPC2, ANPEP, AOAH, AP1B1, AP5B1, APOBR, ARAP1, ARHGAP27, ARHGAP30, ARHGAP4, ARHGAP45, ARHGAP9, ARHGEF1, ARHGEF18, ARPC1B, ARRB2, BTK,
BTNL3, BTNL8, CANT1, CAPN1, CAPN15, CCND3, CDC42SE1, CDHR2, CDHR5, CFP, CHERP, CLASRP, CORO1A, COTL1, CPO, CSF2RB, CSK, CSNK1G2, CYBA, CYBC1, CYTH4, DCAF15, DENND4B, DGAT1, DHRS11,
DHX34, DHX37, DIAPH1, DNM2, DOCK2, DOCK8, DOK3, DPEP1, EFHD2, EHBP1L1, EIF3B, ELF4, EML3, ENPEP, FABP2, FERMT3, FMNL1, GAK, GATAD2A, GCN1, GMIP, GPSM3, GRK2, GRK6, GUCA2A,
HCK, HCLS1, HIRA, HLA-A, HLA-B, HNRNPL, HNRNPUL1, ICAM3, IKZF1, IL17RA, IMPDH1, INCENP, KLF16, LCP1, LGALS9, LMNB1, LSP1, LYN, MAN2B1, MARK2, MCM2, MEP1A, MEP1B, MGAM, MGAT1,
MOGAT2, MOGS, MSN, MTA2, MVP, MYBBP1A, MYO1A, MYO1F, MYO1G, MYO9B, NADK, NBEAL2, NCF1, NCF2, NCF4, NCKAP1L, NDOR1, NLRC5, NRROS, NUP210, OAZ1, OGFR, PARVG, PCNX3, PES1,
PHRF1, PIK3CD, PLB1, PLCB2, PLCB3, POLD1, POLE, PPP6R1, PRKCD, PRMT2IP, PSD4, PTBP1, PTPN6, PTPRJ, RAB35, RASAL3, RASSF5, RAVER1, REXO1, RHOG, RIN3, RNF166, RPS6KA1, RPS6KA4, SASH3,
SBNO2, SECTM1, SH3BP1, SHKBP1, SI, SIPA1, SLC10A2, SLC12A9, SLC23A1, SLC6A19, SMAP2, SPI1, SPN, STAT6, STXBP2, SYK, TACC3, TAGLN2, TAP1, TBXAS1, TCIRG1, TEP1, TGFB1, THEMIS2, TKT,
TLN1, TMIGD1, TRABD, TRAPPC10, TRAPPC14, TRIM14, TRIM25, TRIM28, TYK2, U2AF2, UBA7, UBTF, UNC13D, UNC93B1, UPF1, USF1, VASP, VDR, VSIR, WAS, WIPF1, XAB2, XPNPEP2, XPO6, ZDHHC5
